Organism: Homo sapiens
Source: Harmonizome dataset GeneRIF Biological Term Annotations
Set type: biological term
Association: gene-biological term associations from literature-supported statements describing functions of genes
Measurement: association by literature curation

Genes (13):
NEIL1 FANCD2 CALD1 PRKDC DROSHA ATM LIG1 MRE11 MUS81 PCNA CEBPD NBN SMARCAL1

Set: replicationassociated
